protein localization to early endosome
Danio rerio, Gene Ontology annotations

A process in which a protein is transported to, or maintained in, a location within an early endosome.

Identifier: GO:1902946
Synonyms: protein localisation in early endosome; protein localisation to early endosome; protein localization in early endosome
Parent terms: is a protein localization to endosome
Aspect: biological process
Evidence codes: IMP mutant phenotype

Genes annotated directly (1):
- hspa8 (heat shock protein 8): acts upstream of or within, IMP PMID:24466061
